oxidoreductase activity, acting on NAD(P)H as acceptor
Candida albicans SC5314, Gene Ontology annotations

Catalysis of an oxidation-reduction (redox) reaction in which NADH or NADPH acts as a hydrogen or electron donor and reduces NAD+ or NADP.

Identifier: GO:0016652
Parent terms: is a oxidoreductase activity, acting on NAD(P)H
Aspect: molecular function
Evidence codes: IEA electronic annotation

Genes annotated directly (1):
- CAALFM_C703350CA (aldo-keto reductase superfamily protein): enables, IEA
